# peeling skin-leukonuchia-acral punctate keratoses-cheilitis-knuckle pads syndrome

Organism: Homo sapiens
Source: GenCC gene-disease validity submissions

Genes (1):
- CAST (calpastatin): moderate (autosomal recessive, Ambry Genetics); strong (autosomal recessive, Genomics England PanelApp); strong (autosomal recessive, Labcorp Genetics (formerly Invitae)) PMID:25683118 PMID:28851602; supportive (autosomal recessive, Orphanet) PMID:25683118; 1 more

Identifier: MONDO:0014574
